Sifrim-Hitz-Weiss syndrome
Xenopus tropicalis, Alliance of Genome Resources disease annotations

An autosomal dominant intellectual developmental disorder that is characterized by developmental delay, speech delay, usually mild-to-moderate intellectual disability, and variable congenital anomalies in other systems and that has material basis in heterozygous mutation in the CHD4 gene on chromosome 12p13.31.

Identifier: DOID:0070529
Synonyms: CHD4 neurodevelopmental disorder; CHD4-related neurodevelopmental disorder; CHD4-related neurodevelopmental syndrome; SIFRIM-HITZ-WEISS MULTIPLE CONGENITAL ANOMALIES-MENTAL RETARDATION SYNDROME; SIHIWES
Parent terms: is a autosomal dominant intellectual developmental disorder; is a syndrome; is a Multiple Abnormalities
Evidence codes: IEA electronic annotation

Associated genes (1):
- chd4 (chromodomain helicase DNA binding protein 4): implicated via orthology, IEA based on CHD4 (Hsa)
